SNU478
Homo sapiens, Harmonizome dataset CCLE Cell Line Gene CNV Profiles

cell line derived from biliary_tract (Cancer Cell Line Encyclopedia)

Set type: cell line
Association: gene-cell line associations by copy number variation of gene across cell lines
Measurement: copy number variation by microarray

High copy number (495):
BORCS5, DUSP16, GUCY2C, H4C16, CREBL2, EPAS1, LOH12CR2, WBP11, H2AJ, MANSC1, PLBD1, LRP6, BCL2L14, SCUBE1, ETV6, PDE3A, SLCO1B3, LOC100506393, RERG, SLCO1C1, MGP, PDE6H, ARHGDIB, ERP27, ART4,
C12orf60, SMCO3, FLJ41941, PEX26, SND1, MIR4682, CALHM2, SLCO1B7, ZNF473CR, CALHM3, SH3PXD2A-AS1, CALHM1, TUBA8, SH3PXD2A, TAF5, IQGAP2, MIR1307, ATP5MK, SHROOM4, FAM204A, PRLHR, XPNPEP1, RAB11FIP2, ADD3-AS1, ADD3,
CASC2, PRDX3, MIR936, COL17A1, SFR1, SLK, STN1, PNLIP, PNLIPRP2, PNLIPRP1, SPMIP5, PNLIPRP3, SORCS3, MIR4681, TIAL1, BAG3, RGS10, MCMBP, SEC23IP, IGLL5, SFXN4, PDCD11, MIR548Q, MYC, NEURL1,
PVT1, INPP5F, CACUL1, SNORA19, NANOS1, PDCD4, MIR4680, SHOC2, BBIP1, PDCD4-AS1, RPL13AP6, ADRA2A, GPAM, SMC3, SMNDC1, DUSP5, RBM20, MXI1, INSYN2A, NPS, GSTO1, MIR4482, MIR609, GSTO2, C10orf120,
ITPRIP, POU5F1B, NHLRC2, DCLRE1A, MIR4483, PLEKHS1, CASP7, HABP2, ENO4, NRAP, CCDC172, GFRA1, MIR4295, HSPA12A, USP18, DENND10, EIF3A, TCF7L2, MORC4, SHTN1, KCNK18, EMX2, MIR3663, VAX1, EMX2OS,
SLC18A2, TRUB1, FHIP2A, FAM24B-CUZD1, DMBT1L1, CUZD1, FAM24B, LOC399815, C10orf88, ADRB1, AFAP1L2, FAM24A, ZDHHC6, MGMT, FOXI2, MKI67, CFAP43, MIR378C, C10orf90, TDRD1, MIR2110, CCDC186, VWA2, SORCS1, VTI1A,
GRK5, PSTK, IKZF5, PDZD8, WDR11-DT, CFAP58, PLPP4, GLRX3, C10orf143, CTAGE7P, MIR4297, EBF3, PTPRE, TACC2, CLRN3, BNIP3, PPP2R2D, LINC01164, ARMS2, PLEKHA1, MIR3941, NSMCE4A, FANK1, TEX36, TEX36-AS1,
DPYSL4, STK32C, HTRA1, NKX6-2, ACSL5, PI4KAP1, TMEM191B, CTBP2, FAM53B, MIR4296, ZRANB1, TUBGCP2, ZNF511, ADAM8, UTF1, MIR202, VENTX, KNDC1, ADGRA1, CFAP46, DOCK1, VPREB1, ACADSB, LINC02870, PWWP2B,
LRRC27, INPP5A, ABLIM1, HMX3, HMX2, BUB3, ADAM12, OAT, NKX1-2, TOP3B, BTBD16, RIMBP3, CLEC18B, LINC00895, ATE1, BCCIP, DHX32, MIR4484, LOC283038, MMP21, FLJ37035, UROS, JAKMIP3, FRG2B, EEF1AKMT2,
LINC01168, PRAP1, FUOM, CALY, LHPP, BMS1P20, WDR11, ATRNL1, PPM1F, EDRF1, FGFR2, ECHS1, MIR3944, PAOX, SPRN, MIR1286, LINC00896, LOC284865, ZDHHC8, LOC388849, CHST15, RANBP1, CPXM2, GPR26, ABRAXAS2,
DGCR6L, ZNF727, RTN4R, ZNF679, GOLT1B, RECQL, SPX, PYROXD1, TCERG1L, ZNF735, ZNF736, SYTL5, SLCO1B1, IAPP, SLCO1A2, LDHB, GYS2, TECTB, LOC283922, KCNJ8, KLHL22, ZNF74, POM121L4P, TMEM191A, MED15,
SLC7A4, P2RX6, P2RX6P, LRRC74B, LRRC74BNL, THAP7, LZTR1, THAP7-AS1, AIFM3, CMAS, ABCC9, GUCY2GP, ST8SIA1, SCARF2, ZNF280A, ZNF280B, CRKL, SPRNP1, BCRP2, SYCE1, AIG1, SERPIND1, SNAP29, SCART1, CYP2E1,
ETNK1, C2CD5, MTG1, SLC25A1, DENND5B, CLTCL1, DGCR6, PRODH, TSSK2, ESS2, MRPL40, GSC2, C22orf39, UFD1, MIR920, DGCR11, DGCR5, PI4KA, HIRA, DGCR2, LINC00207, LINC00477, RTL6, CLDN5, CDC45,
LINC00229, LMNTD1, FOXRED2, TXN2, EIF3D, TMEM121B, SOX5, RFPL2, YWHAH, SLC5A4, YWHAH-AS1, CECR2, BID, BCL2L13, FBXO7, IL17RA, TIMP3, DRG1, ATP6V1E1, EIF4ENIF1, AP1B1P1, CACNG2, SLC5A1, HDHD5, HDHD5-AS1,
ADA2, CECR3, NUP50-DT, SHISAL1, RFPL3, RTCB, RFPL3S, LOC339666, BPIFC, SSTR3, C1QTNF6, IL2RB, TMPRSS6, GAB4, PATZ1, PIK3IP1, MIR3198-1, GP1BB, SEPT5-GP1BB, SEPTIN5, RTL10, MIR3909, TOM1, HMGXB4, SGSM3,
HMOX1, APOL2, RAC2, APOL3, IFT27, PVALB, KIR2DL4, SAMM50, NUP50, KIAA0930, MIR1249, PISD, LINC02909, PARVG, PNPLA3, PNPLA5, MIR185, MIR4486, NAV2-AS4, CSF2RB, NCF4, CECR7, TBX1, GNB1L, RASD2,
APOL4, APOL5, CSRP3, E2F8, MB, NAV2-AS5, MRGPRX2, ZDHHC13, MPPED1, EFCAB6, APOL1, SULT4A1, LL22NC01-81G9.3, EFCAB6-AS1, TST, CIMIP4, MPST, KCTD17, MIR4761, ARVCF, PRR14L, SFI1, TRMT2A, MIR1306, MIR3618,
DGCR8, NOL12, PARVB, LOC100126784, MIR4694, PHF21B, RNF185, TANGO2, MIR3928, DEPDC5, SLC35E4, MIR3200, DUSP18, TCN2, PES1, SEC14L6, GAL3ST1, MIR4764, SACK1F, LOC100130899, APOL6, PHETA2, NAGA, ISX, LGALS1,
SLC25A18, INPP5J, PLA2G3, TXNRD2, CYTH4, UPK3A, ELFN2, SMTN, BCAT1, LGALS2, CDC42EP1, NIPSNAP1, SH3BP1, PDXP, MYH9, DBX1, CABP7, MIR3199-1, MIR3199-2, PITPNB, LARGE-AS1, TTC28-AS1, UQCR10, MIR33A, SIRAL2,
LINC00898, MCM5, ADSL, MIR658, MIR659, RFPL1S, RFPL1, ANKRD54, GALR3, SDC4P, SEC14L4, SEC14L3, SYN3, SMDT1, NDUFA6, GRAP2, SELENOM, MCHR1, EIF3L, ENTHD1

Low copy number (169):
PPARD, ERCC3, RAMP1, BCL11A, MIR4432, LINC00538, PROX1, MOSPD1, PABIR3, PABIR2, SLC30A1, SLC15A1, TIAM1, TLR3, FLJ38576, KLKB1, CYP4V2, SORBS2, F11, SMYD2, RUNX1-IT1, MTNR1A, PKD1L2, F11-AS1, CHD9,
NDUFAF6, LOC100288748, INTS8, TP53INP1, DPY19L4, CCNE2, AZI2, MIR3150B, MIR3150A, ESRP1, HERC2, RUNX1, IL5RA, FAT1, LOC151174, SCLY, ESPNL, PER2, HES6, LOC643387, RAD54B, BMP5, PHACTR3, DAPK1, OR4N3P,
REREP3, KLHL30, ILKAP, RBM44, PTPN14, NOMO1, PDXDC1, KLHL29, MIR4770, FAM149A, NPIPA1, UBE2F-SCLY, LOC389906, MXRA5, LINC01546, LINC01366, KCNMB1, CDK11A, CDK11B, SLC35E2A, EDA, NEDD9, MIR4758, CABLES2, RBBP8NL,
RPS21, LINC01056, LINC00029, OGFR, MRGBP, SLCO4A1, SLCO4A1-AS1, MIR133A2, TCFL5, DPH3P1, COL9A3, STAR, LSM1, BAG4, PSMA7, HRH3, ADRM1, LAMA5, SLC4A9, OR4N4, DDHD2, BHLHE23, PRKX, TEX15, COLEC12,
GID8, SLC17A9, LSM14B, MTG2, AKT3, ANKHD1, ANKHD1-EIF4EBP3, SHISA9, LINC00659, PURG, CRMA, MIR1-1, DIDO1, OSBPL2, GLIS1, PRTFDC1, B3GAT1, GATA5, LRRFIP1, ARSF, MIR1-1HG, SS18L1, CASC8, LOC100128993, SH2D4A,
WRN, GLB1L2, WASHC2C, AGAP4, LOC63930, NLGN4X, MIR1207, MACROD2-AS1, MIR1204, OSGIN1, RGS7, PARD3B, PCAT1, KCNE5, NXT2, OR4M2, MIR1206, NECAB2, LINC00273, MIR1208, NTSR1, MIR1205, SLC6A12, NF1P2, KCNIP1,
HERC2P3, ACSL4, HAR1B, HAR1A, SACK1A-AS1, SACK1A, MIR4663, TBC1D31, FBXO32, C8orf76, ZHX1, ZHX1-C8orf76, HS6ST2, CHEK2P2, LRATD2, NTAQ1, APBA1, LINC00977, DERL1
